Organism: Homo sapiens
Source: Enrichr library Rare Diseases AutoRIF Gene Lists
Set type: genes associated with a disease
Resource: https://amp.pharm.mssm.edu/geneshot/

Genes (102):
ABCB7, ABR, AFG3L2, APBA1, APTX, ATM, ATR, ATXN1, ATXN10, ATXN2, ATXN3, ATXN7, BAX, BDNF, BRCA1, BRCA2, BRIP1, C2, C3, C9orf72, CA2, CACNA1A, CASP3, CAV2, CD4,
CDKN2A, CHEK2, CIC, CIT, COIL, DNMT1, EIF2B1, EIF2B2, ERG, EXOSC3, FAP, FGF14, FMR1, FXN, GAA, GAN, GBA2, GFAP, GSS, HEBP1, HFE, HLA-A, HP, HSPA5, HTT,
ISCU, ITPR1, KCNA1, KCNC3, KLHL1, LIPE, MAL, MALL, MLH1, MRE11, MSH2, MYC, NBN, NFE2L2, NOP56, NUCLEOLIN, OPA1, PALB2, PLEKHG4, PML, PNKP, PNPLA6, POLE, POLG, PPP2R2B,
PRKCG, PRKN, PRNP, PTEN, RAD50, RAN, RARS2, RHO, SACS, SCD, SETX, SIL1, SOD2, SPG11, SPG7, SPTBN2, SQSTM1, TBP, TDP1, TG, TOP1, TP53, TRH, TSEN54, TTR,
TWNK, VCP

Gene set: Hereditary ataxia
